# TG(22:2(13Z,16Z)/22:6(4Z,7Z,10Z,13Z,16Z,19Z)/22:5(7Z,10Z,13Z,16Z,19Z))

Organism: Homo sapiens
Source: Harmonizome dataset HMDB Metabolites of Enzymes
Set type: metabolite
Association: protein-metabolite associations by manual literature curation
Measurement: association by literature curation

Genes (34):
APOA1, APOA4, APOA5, APOB, APOC3, APOE, CD36, CEL, CES1, CETP, CPT1A, CPT1B, CPT2, DGAT1, DGAT2, LIPA, LIPC, LIPE, LIPF, LIPG, LPL, MGLL, MOGAT1, MOGAT2, MOGAT3,
MTTP, P4HB, PLB1, PNLIP, PNLIPRP1, PNLIPRP2, PNPLA3, PNPLA4, SLC27A1

Link: http://www.hmdb.ca/metabolites/HMDB54628
